Organism: Canis lupus familiaris
Source: Gene Ontology annotations
Aspect: biological process
Evidence codes: IEA electronic annotation

Genes annotated directly (2):
- LHX5 (LIM homeobox 5): involved in, IEA
- LHX1 (LIM homeobox 1): involved in, IEA

GO term: spinal cord association neuron differentiation
The process in which neuroepithelial cells in the neural tube acquire specialized structural and/or functional features of association neurons. Association neurons are cells located in the dorsal portion of the spinal cord that integrate sensory input. Differentiation includes the processes involved in commitment of a cell to a specific fate.
Identifier: GO:0021527
Synonyms: spinal cord dorsal interneuron differentiation
Parent terms: is a cell differentiation in spinal cord; is a central nervous system neuron differentiation; part of dorsal spinal cord development
